Disease: infantile multisystem neurologic-endocrine-pancreatic disease
Species: Homo sapiens
Database: GenCC gene-disease validity submissions
Identifier: MONDO:0014554

Genes (1):
- PTRH2 (peptidyl-tRNA hydrolase 2): supportive (autosomal recessive, Orphanet) PMID:25574476
